GO0008585 female gonad development
Homo sapiens, miEAA, miRWalk GO mature

microRNAs (14):
hsa-miR-26b-5p, hsa-miR-29c-3p, hsa-miR-215-5p, hsa-miR-192-5p, hsa-miR-148b-3p, hsa-miR-1245a, hsa-miR-335-5p, hsa-miR-122-5p, hsa-miR-98-5p, hsa-miR-101-3p, hsa-miR-128-3p, hsa-miR-146a-5p, hsa-miR-22-3p, hsa-miR-221-3p
